Organism: Saccharomyces cerevisiae S288C
Source: Saccharomyces Genome Database phenotype annotations

Genes whose perturbation gives this phenotype (26):
- ARD1 (peptide alpha-N-acetyltransferase complex A subunit ARD1): null, systematic mutation set PMID:27693354
- BAT1 (branched-chain-amino-acid transaminase BAT1): null, classical genetics, minimal, significant reduction in the intracellular levels of isoleucine, a branched-chain amino acid PMID:37497662
- COX17 (copper metallochaperone COX17): null, systematic mutation set PMID:27693354
- CWH41 (mannosyl-oligosaccharide glucosidase): null, systematic mutation set PMID:27693354
- DUS3 (tRNA dihydrouridine synthase DUS3): null, systematic mutation set PMID:27693354
- FSF1 (Fsf1p): null, systematic mutation set PMID:27693354
- HEM25 (Hem25p): null, systematic mutation set PMID:27693354
- ILV6 (acetolactate synthase regulatory subunit): null, systematic mutation set PMID:27693354
- MGM1 (dynamin-related GTPase MGM1): null, systematic mutation set PMID:27693354
- MRPS5 (mitochondrial 37S ribosomal protein uS5m MRPS5): null, systematic mutation set PMID:27693354
- PDX3 (pyridoxamine-phosphate oxidase PDX3): null, systematic mutation set PMID:27693354
- PEP12 (SNAP receptor PEP12): null, systematic mutation set PMID:27693354
- POL32 (DNA polymerase delta subunit POL32): null, systematic mutation set PMID:27693354
- RAD52 (recombinase RAD52): null, systematic mutation set PMID:27693354
- SFL1 (Sfl1p): null, systematic mutation set PMID:27693354
- SHE4 (She4p): null, systematic mutation set PMID:27693354
- TPN1 (Tpn1p): null, systematic mutation set PMID:27693354
- TRM44 (tRNA (uracil) methyltransferase): null, systematic mutation set PMID:27693354
- VPS27 (ESCRT-0 subunit protein VPS27): null, systematic mutation set PMID:27693354
- VPS3 (CORVET complex subunit VPS3): null, systematic mutation set PMID:27693354
- VPS52 (Vps52p): null, systematic mutation set PMID:27693354
- VPS9 (guanine nucleotide exchange factor VPS9): null, systematic mutation set PMID:27693354
- YLR235C: null, systematic mutation set PMID:27693354
- YNL058C (uncharacterized protein): null, systematic mutation set PMID:27693354
- YPL152W-A (uncharacterized protein): null, systematic mutation set PMID:27693354
- YPT7 (Rab family GTPase YPT7): null, systematic mutation set PMID:27693354

Phenotype: chemical compound accumulation: decreased (isoleucine)
Parent terms: is a chemical compound accumulation: decreased
